prechordal plate formation
Sus scrofa, Gene Ontology annotations

The formation of the prechordal plate. The prechordal plate is a thickening of the endoderm at the cranial end of the primitive streak formed by the involution of Spemann's organizer cells. The prechordal plate and the notochord induce the formation of the neural plate from the overlying ectodermal cells.

Identifier: GO:0021501
Parent terms: is a anatomical structure formation involved in morphogenesis; part of nervous system development
Aspect: biological process
Evidence codes: IEA electronic annotation

Genes annotated directly (1):
- SSBP3 (single stranded DNA binding protein 3): involved in, IEA
